# PD091488

Organism: Homo sapiens
Source: Probes & Drugs

Targets (4):
- CHRNA3 (cholinergic receptor nicotinic alpha 3 subunit): cellular pActivity 5.28
- CHRNB2 (cholinergic receptor nicotinic beta 2 subunit): cellular pActivity 7.0
- CHRNA4 (cholinergic receptor nicotinic alpha 4 subunit): cellular pActivity 6.32
- CHRNB4 (cholinergic receptor nicotinic beta 4 subunit): cellular pActivity 5.28
